# paramedian lobule

Organism: Mus musculus
Source: Alliance of Genome Resources curated wild-type expression
Aspect: anatomical structure

Genes expressed here (2):
- Acp2 (acid phosphatase 2, lysosomal): (TS28, immunohistochemistry) PMID:23780826
- Pcdh10 (protocadherin 10): (TS28, knock-in reporter) PMID:31891184; (TS28, knock-in reporter) PMID:28542916

Identifier: EMAPA:37403
Parent terms: is a cerebellum hemisphere lobule
